# Myeloid-derived suppressor cell, Peripheral blood

Organism: Homo sapiens
Source: CellMarker 2.0
Tissue: Peripheral blood
Condition: normal

Marker genes (34):
- ITGA6 (integrin subunit alpha 6): reported as CD49f; experiment (PMID 29108995)
- CD46 (CD46 molecule): experiment (PMID 29108995)
- LILRB1 (leukocyte immunoglobulin like receptor B1): experiment (PMID 29108995)
- CD52 (CD52 molecule): experiment (PMID 29108995)
- CEACAM1 (CEA cell adhesion molecule 1): experiment (PMID 29108995)
- ITGA1 (integrin subunit alpha 1): reported as CD49a; experiment (PMID 29108995)
- LILRB2 (leukocyte immunoglobulin like receptor B2): experiment (PMID 29108995)
- GP1BA (glycoprotein Ib platelet subunit alpha): experiment (PMID 29108995)
- ITGAX (integrin subunit alpha X): experiment (PMID 29108995)
- SELL (selectin L): reported as CD62L; experiment (PMID 29108995)
- SELP (selectin P): reported as CD62P; experiment (PMID 29108995)
- CD33 (CD33 molecule): experiment (PMID 29108995)
- ENTPD1 (ectonucleoside triphosphate diphosphohydrolase 1): reported as CD39; experiment (PMID 29108995)
- CD1D (CD1d molecule): experiment (PMID 29108995)
- CEACAM6 (CEA cell adhesion molecule 6): reported as CD66c; experiment (PMID 29108995)
- CD69 (CD69 molecule): experiment (PMID 29108995)
- CD53 (CD53 molecule): experiment (PMID 29108995)
- CD244 (CD244 molecule): experiment (PMID 29108995)
- ICAM1 (intercellular adhesion molecule 1): reported as CD54; experiment (PMID 29108995)
- TFRC (transferrin receptor): reported as CD71; experiment (PMID 29108995)
- LILRA2 (leukocyte immunoglobulin like receptor A2): experiment (PMID 29108995)
- CD226 (CD226 molecule): experiment (PMID 29108995)
- CD84 (CD84 molecule): experiment (PMID 29108995)
- CD24 (CD24 molecule): experiment (PMID 29108995)
- CEACAM5 (CEA cell adhesion molecule 5): reported as CD66e; experiment (PMID 29108995)
- NCAM1 (neural cell adhesion molecule 1): reported as CD56; experiment (PMID 29108995)
- CD81 (CD81 molecule): experiment (PMID 29108995)
- ITGA5 (integrin subunit alpha 5): reported as CD49e; experiment (PMID 29108995)
- ITGA4 (integrin subunit alpha 4): experiment (PMID 29108995)
- INSR (insulin receptor): reported as CD220; experiment (PMID 29108995)
- CD14 (CD14 molecule): experiment (PMID 29108995)
- ITGAM (integrin subunit alpha M): experiment (PMID 29108995)
- SIGLEC7 (sialic acid binding Ig like lectin 7): reported as CD328; experiment (PMID 29108995)
- LILRB4 (leukocyte immunoglobulin like receptor B4): experiment (PMID 29108995)

Cell Ontology: CL:0000889
Papers: CD1d is a novel cell-surface marker for human monocytic myeloid-derived suppressor cells with T cell suppression activity in peripheral blood after allogeneic hematopoietic stem cell transplantation. Biochemical and biophysical research communications 2017 (PMID 29108995)
